# modification of postsynaptic structure

Organism: Homo sapiens
Source: Harmonizome dataset SynGO Synaptic Gene Annotations
Set type: biological term
Association: gene-biological terms associations from curated gene annotations
Measurement: association by literature curation

Genes (9):
- STAU1 (staufen double-stranded RNA binding protein 1)
- FILIP1 (filamin A interacting protein 1)
- RAP1B (RAP1B, member of RAS oncogene family)
- CTTN (cortactin)
- SARM1 (sterile alpha and TIR motif containing 1)
- DRD1 (dopamine receptor D1)
- ARHGAP44 (Rho GTPase activating protein 44)
- DLGAP3 (DLG associated protein 3)
- DLGAP4 (DLG associated protein 4)
